Organism: Gallus gallus
Source: miEAA, miRBase Seed family mature

microRNAs (1):
- gga-miR-1610

microRNA set: GGCUUGU
